# double-stranded RNA binding

Organism: Homo sapiens
Source: Gene Ontology annotations
Aspect: molecular function
Evidence codes: IBA biological aspect of ancestor; IDA direct assay; IEA electronic annotation; IMP mutant phenotype; IPI physical interaction; ISS sequence or structural similarity; NAS non-traceable author statement; TAS traceable author statement

Binding to double-stranded RNA.

Genes annotated directly (61):
- ACTN1 (actinin alpha 1): enables, IDA PMID:21266579
- ADARB1 (adenosine deaminase RNA specific B1): enables, IDA PMID:8995285; IBA
- AGO1 (argonaute RISC component 1): enables, IDA PMID:19966796; IEA
- AGO2 (argonaute RISC catalytic component 2): enables, IDA PMID:19966796; IEA
- AGO3 (argonaute RISC catalytic component 3): enables, IDA PMID:19966796; IEA
- AGO4 (argonaute RISC component 4): enables, IDA PMID:19966796; IEA
- APTX (aprataxin): enables, IDA PMID:16547001; IBA
- CLTC (clathrin heavy chain): enables, IDA PMID:21266579
- DDX60 (DExD/H-box helicase 60): enables, IDA PMID:21791617; IBA
- DGCR8 (DGCR8 microprocessor complex subunit): enables, IDA PMID:17704815; IBA
- DHX15 (DEAH-box helicase 15): enables, IDA PMID:21266579; IDA PMID:24990078
- DHX30 (DExH-box helicase 30): enables, IDA PMID:21266579
- DHX33 (DEAH-box helicase 33): enables, IDA PMID:23871209; IBA; IEA
- DHX35 (DEAH-box helicase 35): enables, IDA PMID:39037956
- DHX36 (DEAH-box helicase 36): enables, IDA PMID:21266579; IEA
- DHX58 (DExH-box helicase 58): enables, IDA PMID:18411269; IBA; IEA
- DHX9 (DExH-box helicase 9): enables, IDA PMID:10198287; IDA PMID:12711669; IDA PMID:21957149; IDA PMID:27107641; 3 more
- DICER1 (dicer 1, ribonuclease III): enables, IDA PMID:12411504; IMP (part of siRNA processing) PMID:19701182
- DUS2 (dihydrouridine synthase 2): enables, IDA PMID:18096616
- EIF2AK2 (eukaryotic translation initiation factor 2 alpha kinase 2): enables, TAS PMID:1351683; IDA PMID:21266579; IEA
- EIF4A1 (eukaryotic translation initiation factor 4A1): enables, IDA PMID:21266579
- ELAVL1 (ELAV like RNA binding protein 1): enables, IDA PMID:21266579
- HNRNPU (heterogeneous nuclear ribonucleoprotein U): enables, IDA PMID:8174554
- HSP90AB1 (heat shock protein 90 alpha family class B member 1): enables, IDA PMID:21266579
- HSPD1 (heat shock protein family D (Hsp60) member 1): enables, IDA PMID:21266579
- IFIH1 (interferon induced with helicase C domain 1): enables, TAS PMID:17079289; IDA PMID:19656871; IBA
- ILF2 (interleukin enhancer binding factor 2): enables, IDA PMID:10574923; IBA
- ILF3 (interleukin enhancer binding factor 3): enables, IDA PMID:10574923; IDA PMID:11777942; IEA; IBA
- LRRFIP1 (LRR binding FLII interacting protein 1): enables, TAS PMID:9671805
- MBNL1 (muscleblind like splicing regulator 1): enables, IDA PMID:10970838
- MSN (moesin): enables, IDA PMID:21266579
- MTDH (metadherin): enables, IDA PMID:21266579
- MYH4 (myosin heavy chain 4): enables, IDA PMID:21266579
- NLRP1 (NLR family pyrin domain containing 1): enables, IDA PMID:33243852
- OAS1 (2'-5'-oligoadenylate synthetase 1): enables, IDA PMID:12799444; IDA PMID:23319625; IDA (part of defense response to virus) PMID:25275129; IBA; 1 more
- OAS2 (2'-5'-oligoadenylate synthetase 2): enables, IMP PMID:10464285; IDA PMID:9880569; IBA; IEA
- OAS3 (2'-5'-oligoadenylate synthetase 3): enables, IDA (part of defense response to virus) PMID:25275129; IDA PMID:9880533; IBA; IEA
- OASL (2'-5'-oligoadenylate synthetase like): enables, IDA PMID:25925578; IDA PMID:9826176; IBA; IEA
- PRKRA (protein activator of interferon induced protein kinase EIF2AK2): enables, IDA PMID:23661684; IBA; IEA
- PRKRIP1 (PRKR interacting protein 1): enables, IEA; ISS; IBA
- RC3H1 (ring finger and CCCH-type domains 1): enables, IDA PMID:25026078; IDA PMID:25504471; IBA; IEA
- RC3H2 (ring finger and CCCH-type domains 2): enables, IDA PMID:26489670; IBA; IEA
- RFTN1 (raftlin, lipid raft linker 1): enables, IDA PMID:21266579
- RIGI (RNA sensor RIG-I): enables, TAS PMID:17079289; IMP PMID:19211564; IDA PMID:19576794; IBA; 1 more
- SIDT1 (SID1 transmembrane family member 1): enables, IBA; IEA
- SIDT2 (SID1 transmembrane family member 2): enables, IBA; IEA
- SLC3A2 (solute carrier family 3 member 2): enables, IDA PMID:21266579
- STAU1 (staufen double-stranded RNA binding protein 1): enables, TAS PMID:10022909; IBA; IEA
- STAU2 (staufen double-stranded RNA binding protein 2): enables, TAS PMID:10585778; IDA PMID:21266579; IBA
- STRBP (spermatid perinuclear RNA binding protein): enables, IBA; IEA
- SUPV3L1 (Suv3 like RNA helicase): enables, IDA PMID:19509288
- TARBP2 (TARBP2 subunit of RISC loading complex): enables, IDA PMID:23661684; IDA PMID:25608000; IEA; IBA
- TFRC (transferrin receptor): enables, IDA PMID:21266579
- TLR3 (toll like receptor 3): enables, NAS PMID:12054664; IDA PMID:16111635; IBA
- TLR7 (toll like receptor 7): enables, IDA PMID:16111635
- TLR8 (toll like receptor 8): enables, IDA PMID:16111635; IDA PMID:33718825
- TUBA1B (tubulin alpha 1b): enables, IDA PMID:21266579
- TUBB4B (tubulin beta 4B class IVb): enables, IDA PMID:21266579
- VIM (vimentin): enables, IDA PMID:21266579
- WHR1 (winged helix repair factor 1): enables, IDA PMID:38890355
- ZNF346 (zinc finger protein 346): enables, IDA PMID:10488071; IBA; IEA

Genes annotated directly: enables, IEA (6):
DDX1 DDX21 HMGB1 LSM14A MRPL44 YRDC

Genes annotated directly: enables, IBA (7):
ADARB2, ZFR2, DDX60L, ADAD1, ZFR, ADAD2, ADAR

Shown not to apply (1):
- A1CF (APOBEC1 complementation factor): enables, IDA PMID:11871661

Complexes and other annotated entities (5):
- Intron-binding complex: enables, IDA PMID:25599396
- Mitochondrial degradosome complex: enables, IDA PMID:19509288
- RISC-loading complex, PRKRA variant: enables, IPI PMID:23661684
- RISC-loading complex, TARBP2 variant: enables, IPI PMID:23661684
- TDRD3-TOP3B type IA topoisomerase complex: enables, NAS PMID:23912945

Identifier: GO:0003725
Synonyms: dsRNA binding
Parent terms: is a RNA binding
